Organism: Homo sapiens
Source: Harmonizome dataset HPO Gene-Disease Associations
Set type: phenotype
Association: gene-phenotype associations by mapping disease genes to disease phenotypes
Measurement: association by data aggregation

Genes (17):
PIEZO1 BCS1L STEAP3 XIAP CP FTH1 PRF1 TFR2 SLC7A7 GLRX5 HJV PUS1 HFE FTL STX11 SLC25A38 STXBP2

Gene set: abnormal serum ferritin
Link: http://compbio.charite.de/hpoweb/showterm?id=HP:0040133
